# Hereditary persistence of fetal hemoglobin thalassemia

Organism: Homo sapiens
Source: Enrichr library DisGeNET
Set type: genes associated with a disease
Resource: https://www.disgenet.org

Genes (15):
- BRD4 (bromodomain containing 4)
- CAP1 (cyclase associated actin cytoskeleton regulatory protein 1)
- CTAA1 (cataract, anterior polar 1)
- CUX1 (cut like homeobox 1)
- HACD1 (3-hydroxyacyl-CoA dehydratase 1)
- HBA1 (hemoglobin subunit alpha 1)
- HBA2 (hemoglobin subunit alpha 2)
- HBB (hemoglobin subunit beta)
- HBFQTL2 (hereditary persistence of fetal hemoglobin, heterocellular)
- HBG1 (hemoglobin subunit gamma 1)
- LNPEP (leucyl and cystinyl aminopeptidase)
- NPPA (natriuretic peptide A)
- SERPINB6 (serpin family B member 6)
- SORBS1 (sorbin and SH3 domain containing 1)
- YBX3 (Y-box binding protein 3)
